# GGCUCAG

Organism: Rattus norvegicus
Source: miEAA, miRBase Seed family mature

microRNAs (1):
- rno-miR-24-3p
